Accessory olfactory bulb, granular layer
Mus musculus (genes given as human orthologs), Harmonizome dataset Allen Brain Atlas Adult Mouse Brain Tissue Gene Expression Profiles

Set type: tissue
Association: gene-tissue associations by differential expression of gene across tissues
Measurement: gene expression by in situ hybridization

High expression (1644):
ZNF704 UFL1 IREB2 TMEM243 CTBS SIM2 RAC2 TEX38 FOXN4 TMEM39B DPP10 ZNF202 CDK12 UHRF2 PLEKHA1 GRIP2 APC LCA5 AIG1 SIAH2 PAX2 RASA2 CPA6 PCDHA7 SRSF2
SOX4 RASA3 ENDOV GPSM1 NAA25 SRRM4 SMARCAD1 DLL1 CCDC88A TLL2 LRP8 INCENP TAFA3 EIF2AK4 C8A CAPN6 SLC12A6 PIK3CB PDLIM5 PCDHA10 PIWIL2 B4GALT2 BATF2 MAP7 GID4
SBF2 CACNA1H C11orf24 H2AC25 NSD2 PTP4A1 INTS10 CDK2AP2 RB1 SFMBT1 EML5 UBTF TJP1 URM1 NFXL1 PPP1R16B AFG2A PANX1 AKAP8L TAB1 ZNF3 ADAMTS19 FDXACB1 METTL2A FGF12
ZNF146 CIMAP1C MACROD2 REV1 OSBP SH3BP4 PTPRO USF2 KDM6B LGR4 TCP11L2 DLGAP4 ADRA1A CACNA1C TAF15 TSHZ1 QRFP WDFY1 SKIC3 PCDHGA9 NRIP3 RAD17 PCDHGA10 AMIGO1 RUSC1
ACTL7A IST1 NTN3 DCX ZKSCAN3 HCN3 QSOX2 TET1 RAP2A ACVR1 GRB2 EID2B IFT27 ZNF335 WDR20 PLEKHA2 NUP107 RASSF8 KMT2C ZMIZ2 PCDHA6 KCNK5 LMNB2 ZDHHC24 DDX6
PITPNM3 SLC12A9 BRCC3 GAPT SYNPR POLD3 RBFOX2 SCGN PBX3 SLC35G6 BRMS1 KCNH5 GRIA2 PCDHA9 FMO3 ZNF583 CPNE4 PPM1E TNPO1 ABT1 CHRNA10 RUNX1T1 ZFP1 KHDRBS1 SP2
GIGYF1 PKHD1L1 ZFAT HSF1 HDAC5 STX1B CNTNAP3 ANKRD42 NRROS ANO6 SERINC5 C11orf52 ANKFN1 UBE2D3 DPP6 CDK13 HACD2 FMN2 ZEB2 MAP6D1 SEMA6A HOXA10 DESI1 MAPKBP1 NKAP
CAMK2B KIF2B GAREM1 ANKLE2 TBX19 ZNF512B ABL2 TRIM33 ZNF469 EYA3 MED26 DACT1 PI16 POMT1 MAP2K1 CLN6 ISOC1 CEP170 KIF2A SNX7 FOS B9D2 HAT1 H1-3 NUMA1
PCDHB8 USP6NL ZP1 RASA1 ABHD13 SMARCAL1 SIPA1L1 ZEB1 BTBD7 KLHL3 CDIN1 PLPPR5 RRAGD MED13 TSLIG3B WIZ HMGN1 IGSF3 CLVS1 PLCG1 BPTF TEPSIN PTPRK MAIP1 SRSF10
CMIP PLEKHA5 SFI1 SCAP C1QTNF12 NR1I2 TTYH3 PTEN PHF3 GNG4 CAMSAP3 CBY1 CNNM4 NUP93 ABR H2BC4 IPO13 PHF2 BCLAF3 PSRC1 KCNB2 SLC25A19 LUC7L3 VSIG2 C11orf96
ZNF516 CCDC169 ANKRD23 ZNF236 BTAF1 NAT10 GTF2A1 PATJ RAB8A DSCAML1 ZNF287 CACNG5 PAX6 ZNF316 ATXN3 PIF1 PTPRN GPRC5B TCF12 GCDH MCL1 ALG8 DLG2 SYNGR4 NUP85
PRIMPOL KDM6A SEC14L2 HOXC8 IFFO1 TMA7 RGR GLCE PRP4K UBALD1 LRCH4 DCLK2 PHF6 ZNF827 PCDHA4 TRADD ULK1 SLCO5A1 HNRNPH1 STOX2 C1orf56 ART1 SARNP ERVFRD-1 GRM8
ARID1A ADAMTS5 CACNG2 SYMPK SLC2A12 TRAFD1 MXD4 CELF2 RNF223 DOT1L CSDC2 DNAH11 NUP214 ZC3H11A PRMT2IP PURB MNT BBIP1 MAZ CARNMT1 RIOX1 FILIP1L SOST CXXC1 SP8
SENP1 ASTE1 SUN1 TADA3 INTS14 FCRLA NOP14 JAK2 TMCO6 UBE2M MGA UGGT2 CEP89 ZNF777 GHDC ITGA6 PHF21A METAP1D MAPKAPK3 MEIS2 CACNA1D PPP3CC KCNH3 MYF6 PAPLN
CNN3 LRCH2 ACKR2 INHBA DNMT1 MPP2 RNF216 GARIN5B YBX1 FAM184A ARNT ZNF646 TXLNB SMAP1 ZDHHC17 INO80 ZDHHC13 KIF26A CIC NDNF SMARCE1 PPP4R2 IQCC CPA2 TRIM24
RFC2 PPFIBP1 POLR2A MAN2C1 LATS1 ELFN1 CLCN1 FAM171B PROP1 YTHDC1 SHKBP1 PPP6R1 IL1RAPL1 MKNK2 GRIK5 CASK GMEB2 HEYL WDR19 SAFB2 KIAA0753 ATP2B4 TSPOAP1 ATP4B PCDHGA11
CCDC57 TOB1 TEX35 PCDHGA1 MBD6 PHC1 SALL1 SP3 DMRTC2 ARF5 NCOA5 PAN3 PLCB2 PCBP3 STKLD1 VAV2 CBLIF CNOT9 FASTKD3 HNRNPAB CDC42EP3 JUP PNPLA1 LAMA3 EIF3E
KIAA0513 KANK3 AASDHPPT CDK4 LRP2 CNIH4 C4orf17 CLCN7 DCAKD SERTAD4 OR10V1 KDM3A GALNTL6 ARHGEF11 GRIP1 STXBP3 ATP11C SLC9A9 LTBR CD200R1L ELFN2 PPM1J FASTKD2 HIRA TCFL5
ATP6V1G3 CETN1 ZNF235 PIGA GTPBP1 PDE6H POLR3B EIF4A1 CCSAP NUP153 HHEX JPH2 SFPQ AUTS2 ADGRB1 PROKR2 ATN1 RAMP2 SYVN1 CHST4 SPATA32 TIMM44 C5orf47 TASOR TRDN
SFTPA1 PRSS36 RBM12B SYNGAP1 KRT75 BAG5 BAMBI RPSA CEP20 ZNRF1 PCED1A SLC25A53 ZC3H4 LRRC63 PTGES GNAI3 SYT10 H2AC4 TOB2 PIK3IP1 NRG2 PSME4 CSNK1A1 PPP1R18 CLCN3
CPNE6 CCNT2 LOC728763 CNPPD1 BTG2 SLC22A16 GCFC2 MEX3D TMEM253 SLC25A40 SAMD14 SGCZ PLEK DDX20 BCL11A KCND1 RC3H1 CTBP2 VPS37D RTBDN NFATC2 YES1 LGR6 MYBPHL OVCA2
BICRA TBC1D22B RLF CHRM2 CDS1 CLASP1 ACVR2B TPH1 C2CD5 ALG10 CACNA1E PRDM4 NPHP1 SNAI3 ZC4H2 LRRC7 ZBTB44 ATXN7 SP4 GLIPR1L2 NPAS4 STXBP6 NEIL1 ZNF292 BCOR
UBE2E3 TMEM35A TSLIG3A POU3F4 TENT4B SNRNP40 ZNF266 PCDHGA5 ING4 ZNF322 ROBO2 UBA7 MED23 CMKLR1 FBXO43 KCNJ3 ZFTA PRR29 RADIL INPP5J RMP64 ZSWIM9 FANCL KCTD2 PLEKHH2
ACIN1 QTGAL VPS9D1 FSCN3 DNMT3B RRM2B SHROOM4 SGF29 ZBTB5 ZNF276 PICK1 AMIGO2 SNUPN PEX26 RAB11FIP4 ZDHHC18 HOXC13 MCPH1 ADGRG1 ZBTB12 LRBA YIPF1 AMELY ZC3H3 BRPF3
BTG1 RAP1B ZC3H7B YIPF7 SRSF7 FAM50A PTGR1 PCDHGA4 DPM1 TXNDC16 AP3D1 SH3BGRL2 SNTG2 HUWE1 STRA8 ZBTB43 SEC24C ENY2 CARMIL1 STK38L GPR141 SYT17 DNAL4 HBP1 GP1BA
MTPAP SPMIP10 COL23A1 MAMDC2 CPSF4 CDKN1A CBLL1 CTDSP1 IL1RN TCF23 SEC14L1 LACC1 PROK2 FEZ1 RSAD1 TNKS2 RBM44 ZMYM2 TBX21 TCHP GAPVD1 ITSN2 C16orf46 OTOP2 FOXJ2
CD300A IRGQ ADAMTS7 PHIP GABRA5 INPPL1 DGKI ZCCHC8 DUSP9 GRIK3 DDX17 ZNF608 PRKG1 LHFPL3 MAP3K1 CHRNG VIRMA SYF2 OR10P1 SNW1 COQ10B ZNF664 SIAH1 GLI1 ATF1
BMP10 NET1 PGAP3 MSL1 SLC25A27 MIDN DLG1 PPP1R26 CASP3 SOS2 NICN1 PPIC TGM6 GIPR SOX12 KLF11 TREM1 PTDSS2 ZNF688 NUP133 ZBTB7C CENPB ITGB8 C1QTNF4 AIMP1
KAT6A PNRC1 BRD2 DMRT1 GNAI1 PACSIN2 BEND7 RBM15 TRMT5 PSORS1C2 BMS1 PM20D1 C3orf18 TMEM131L BBS1 EBNA1BP2 TIMM21 HNRNPM EVX1 GRAMD2A BORCS8 FAM20C BMPR1A KCNK16 CGAS
MED13L DDX19A MYO1G HTR7 GNGT2 GLYCTK RAPGEFL1 KY DPYSL3 RHPN2 RNASEL PCDH20 TEX46 ZNF319 POLG CD37 OXTR SAG CRMP1 GRB14 EVI2B UBD ITGAV DNAJB5 NR6A1
SMC3 IRF4 CDHR1 RALB PURG TMEM151B RGS12 PFKP DYNLT1 MYOG SOCS5 TTPAL BRINP2 TBX4 CCDC12 TIAM1 DRC7 GLDC SPATA46 COL6A1 PATL1 IGFBP1 KCNF1 RBM20 PIP4K2A
LGR5 ITGA1 LRRC2 TREM2 CD70 CARD6 HNRNPLL PRPH PAPOLG PLAU PPT2 DUSP14 SYBU ELF3 DENND5B KLHL1 CEP85 CIAO2A NPR1 AEBP2 CCDC33 KYAT1 TMEM91 SYT6 SLFN5
RNF41 CPM TCOF1 MTO1 NMB GATA5 CCR4 XKR5 CAND2 DGKB TRDMT1 PIM1 SLC1A3 ALX4 UBE2E2 GREM1 GCNT1 CD22 FXN PRCC ZNF513 SCGB3A2 TRIM6 CCR3 CDO1
CHD8 HNRNPH3 RBMX PYCR1 A4GNT RNF24 RHOQ FYB1 PCDHB15 TCAF1 KIF6 TUBGCP4 EOMES MORN4 MAPKAPK5 IFT140 CNPY1 MFGE8 GSE1 NR4A1 ILF3 SCAMP2 CHCT1 SSPN CIRBP
SEMA4B NUP98 GDPD5 DSC1 SLFN12L CXorf66 AZGP1 ZNF799 SMPX DRG1 CAMK1 CD14 DNM1 RHOBTB3 TXNRD3 PRSS27 DUS3L SLF2 VPS37B ZDHHC6 MOB3C TRAT1 SEMA3A MRPS5 DGLUCY
UMPS TMEM163 OPHN1 XRCC3 FOSB S1PR3 MORC2 ZNF710 ARGLU1 ANKRD45 EDC4 GABRB3 MVB12B HELB NOBOX GFY GZF1 SSC5D MAT2A INSYN2A SOX30 SKA2 LALBA ZER1 FLVCR2
SLC16A2 SLC22A3 TP63 ECHDC1 SESTD1 DIO3 DFFB PLEKHM3 CHTF8 SIK2 AADACL4 HNRNPC GMIP PXYLP1 ACTL6A AGBL2 EVI5 PPIL4 KAT2A TNXB SLC12A1 PALM RINT1 ORC2 FUT2
ZC3H12A HNRNPA2B1 BRPF1 PPP4R4 SPATA3 KBTBD7 IHH TMEM120A TMEM71 RSBN1 CFAP69 LPCAT1 SMARCD1 ZWILCH DNASE1L2 DPF1 YTHDC2 PCF11 CHST14 TERB2 FAF2 UBP1 TEX44 MPHOSPH8 SCFD2
STX6 BPIFB6 PPP1R3C COL20A1 SPATA31G1 ZNF329 DCTN1 MAGEA11 CSMD3 GSX1 DLX6 EDNRB TNIP3 TMEM132C HNRNPR PDLIM7 HDAC4 BLOC1S3 CHRNA3 MBD4 TOP1 ANAPC11 COA5 ADCY8 MXD3
NCBP3 STK39 GNA14 RINL PLP2 POGK ACBD5 ASAP2 PRR16 PCIF1 EXTL1 INTS15 LTV1 SRD5A3 PTPDC1 ASIC4 ASIC1 BMP2K GADD45G DPPA2 ORC4 MCUB MMS19 ZNF672 SHISA7
MCM7 MLLT10 DOCK5 UNK HIVEP2 GPR149 TNIK KMT5B GPR107 HADH KCNH2 INTS6 THADA GZMH KDM5C GTF2IRD1 DEUP1 SNX24 VIPR2 TNFSF4 TOR2A DIMT1 ZNF148 TRPM7 KLF3
PUM2 SREBF2 ZBTB40 KRT36 CDADC1 TRPM5 NPFFR2 GPRIN1 CABP2 ATXN7L2 IL6 RGL1 SERTAD3 LONRF3 RERG RAB3B PLXDC2 CHST11 CIT MYBL2 SIRT4 TCTN2 TAS2R13 CIRSR SLC17A5
LOC102723899 SARM1 NCAPG2 KMT2E RASL11B PARP6 JPH4 VSIG4 PPARGC1B VWDE C1orf53 KDM5B ZMYM1 KCNJ4 STK40 MRPL57 TFDP1 CGGBP1 HECTD4 SLX9 CRX USP7 SLC39A2 ENPP1 TBL1X
RASA4 CYP1A2 OTOP1 RXRG ZNF445 PDGFB TMEM131 ZNF407 KRT84 GAD1 TFCP2L1 ZSWIM6 EHD2 KCTD20 CDC6 C17orf75 C6orf120 SLC7A8 MEN1 C6orf118 MGMT FGF4 FNDC7 GCM1 BABAM1
LRRC55 PLIN1 KRT71 TIPARP MTA2 ZFP36L2 CEMIP2 TNRC6B EYA1 TSTD2 PLA2G5 TP53INP2 LRRC30 TNFAIP8 KLF12 MYORG PDE4DIP ARG2 NAIF1 H1-2 RAI2 TMEM9 ARHGAP6 LGSN TNF
RBFOX1 TP53BP2 PTBP1 GOLGA1 CSN3 TBP GPR61 PALM3 SPATA7 PHF14 CD40LG CHODL ITCH NFATC1 PHC2 TYRP1 DMRTA1 ANAPC1 ISG20L2 PRKCA GARRE1 PRX SETDB2 SLC27A1 CENPE
ACOT9 CCPG1 TBPL1 SIX2 FER1L5 NOM1 PHPT1 FAM163B NEK9 RAD9B AGBL5 VAMP3 GDNF GRIA4 RCVRN STAT5B COL24A1 ARHGAP31 NUP88 NCF4 DDX4 DLX2 NOTCH2 ATP6V0D2 EGR2
CLIP4 HAS1 TGIF2 CEACAM19 GBP5 E2F8 OGFOD2 UBASH3B KPNB1 ARHGAP23 C16orf95 TRPC4 PCDHGA12 SETD1A TIAL1 TRIM47 FXR2 UBALD2 NME8 FERD3L ZNF775 METTL27 HOMER2 OSBPL3 ARHGAP33
ACTR5 MBIP EPN3 EEF1D LOC100506944 UBN2 C8orf34 PIGL MAB21L3 RAD23B SEBOX E2F5 APOM PTPRZ1 CKM ALKBH5 SH2D7 SMAD4 RNF126 CXCL14 UBQLN4 ABCA12 DTX3 KLHL40 HSD17B14
SLC22A25 ZSCAN12 TMEM60 FGF6 HELZ FCER1A C12orf56 CYP20A1 GPR152 CDCA2 PRCP HTRA3 SMIM7 OIP5 ZMYM3 IGLON5 DNAJC24 BMP1 FURIN TEX2 MAEL SPINDOC PCDHB5 EIF1AD CACNG4
MS4A13 TUBGCP6 CXCL17 NEUROD2 KLK9 CLK4 ACSM4 OR11A1 BARHL2 SMYD1 MCM3AP PNISR SMAD9 KCNV1 AHRR RNASE10 CYP27B1 ARMH3 PSCA ARHGEF1 SMG7 ATP10A EPC1 ADAM33 TRIM17
ZFP36L1 AHSG YPEL4 FGD3 GARIN2 TRMT44 HCN4 IGF1R MAP10 CACNB3 TMEM151A ADARB2 MCMDC2 ZNF32 IKBKG ADIPOQ ADGRF2P XPR1 SPIDR SPTY2D1 RNF212 PHF10 NKAIN1 LIPH BAG4
OPA3 KCNQ1 SRSF11 CLEC4G KCND3 CYP8B1 JAM2 COMMD3-BMI1 PPDPF CHRDL1 SALL3 ELK3 VWC2L ARAP3 MAML3 PIK3R3 DLX1 LPAR6 CHSY1 ABRAXAS1 PLA2G2E MAB21L4 DMAC1 FRS2 KCNAB3
SLC38A9 NALF1 DEPDC5 PELO HNRNPL ANKRD6 COX7A1 HOXB5 CDC42EP1 MAN1A1 TM6SF1 PAK6 MBTPS2 GIT2 SOX2 CRYBG3 SYT1 RIPK1 WDR48 DGKD PENK OTUD6A GIMAP4 ZNF267 REV3L
CNTROB CD2 FUT7 TLCD3B XYLB ZBTB37 SNRNP200 BARD1 ZNF668 HAP1 ZNF408 CCNA2 SHLD2 NCKAP5 INTS11 PCDH8 RNF7 TSC2 PER1 CCDC14 HSPA12B HEY2 IBTK MSL2 FKBP7
SH3RF2 KCNA10 CNOT11 TLR1 MGST2 CD68 XRCC1 NUMB NANOS1 ZAR1 CDC42SE1 IBSP TNFRSF8 CCAR1 TLL1 STXBP4 MED12 PUM1 SPATA6 CDKN1B POLR3A ELP6 BEAN1 HDAC9 KLHL30
SEC14L3 LIN54 WDR13 CA11 ZNF780A TXK TTC8 ANKRD34C CEP295 LMOD2 MMP25 IL25 UBE2W MEAF6 SDR9C7 CERS6 RAD51C IMP4 MRPS25 YWHAE TSACC DRC5 EEF1AKMT2 COMMD10 NTN4
KBTBD12 GRM4 CLMP ENTPD8 NCOR2 RAB5C OSGEPL1 CCL13 FBXO46 SCYL2 KNOP1 DCDC1 CHURC1 PSPC1 FSHR WDR76 PRKAG3 CIB1 GUCY2F PELP1 PEX11A DUSP5 KRI1 DMRT2 NCOR1
ZC2HC1A SNAI1 STEAP3 SPESP1 MAP7D1 TET2 GALNT7 MGAT4B ASXL2 IRF2BP1 CCNL1 PLA2G2D CHRM1 SERPINB9 B4GALNT2 LYPLAL1 FST KDELR2 ELOA IL20RB SCP2D1 ITFG2 TRAPPC3L CLDN1 YIPF6
ARFGAP1 TRAPPC1 ADCYAP1R1 LOC390937 CHDH REM2 KMT2A LCN6 ZNF560 HIF3A MFAP4 OSER1 TUSC2 AFM LIN7C ENDOU PPFIA1 CBX3 TSPAN15 LIMA1 CENPI CLCA2 STX2 POLK STK36
LYSMD4 CHSY3 DHX9 MTMR1 EPO ITGAL EFCAB5 EXOSC2 TRIM8 POP4 HTR5A CRHR1 SLC4A4 ESRP1 GLTPD2 HERPUD2 RPL37 DZIP1L HGS TAFA2 TMEM181 BTBD2 XPOT TCEAL7 ARFIP1
SH2B2 DUOXA2 ZNF143 CASC3 RPS6KA5 ETFDH FNBP4 MAPK3 CCDC134 COX10 RNF146 ZNF296 NSG2 ARK2C FCHSD1 TCF15 RALGAPA2 MEFV GPC2 INSM1 SREBF1 CDC42SE2 PIP5K1C PLCE1 PRRX1
C19orf67 CACTIN TP73 TM7SF3 VRTN C1orf52 USP12 RAD54L2 TIA1 ZNF274 HOXB9 FSCN1 LARP7 PCDHGB4 NKAPL SELP ZNF22 SCUBE1 WTAP INTS13 HIVEP1 MRC2 PLAGL1 ASCL1 MRGPRG
CNRIP1 QTRT1 EPHA3 FCGR1A CTCF RGSL1 GRIK2 KCNK6 ZFR ADAT2 MMP1 MYH4 FLRT1 PCDHGA8 DICER1 PPP1R13B FOXK2 HOXD12 TSPEAR SS18 TMEM102 EHMT1 MAGEA10 DTWD2 PDIA3
LYPLA2 CMTM8 ST8SIA2 STK10 USP30 SRCAP SCEL NOAZFP NXPE4 CRPPA MAJIN ADAM21 NAALADL1 BLZF1 ARFRP1 CHD3 PDS5B CREB1 ECD ZNF711 ELAPOR1 GNRH1 ACR CATSPER1 H2BC17
NUFIP2 HEMGN SPEM2 GALNT4 PHRF1 RAB11FIP3 UBQLN3 BNIP5 TARDBP TSGA10 PCDHA11 G2E3 CNTLN KLHL14 AP4S1 RSPH6A JDP2 DRP2 SULT1B
